GO term: paranodal junction assembly
Species: Sus scrofa
Database: Gene Ontology annotations
Description: Formation of the junction between an axon and the glial cell that forms the myelin sheath. Paranodal junctions form at each paranode, i.e. at the ends of the unmyelinated nodes of Ranvier.
Identifier: GO:0030913
Synonyms: paranodal axoglial junction formation; paranodal junction biosynthesis; paranodal junction formation
Parent terms: is a cell-cell junction assembly; is a cellular component assembly involved in morphogenesis; part of myelin assembly
Aspect: biological process
Evidence codes: IEA electronic annotation; ISS sequence or structural similarity

Genes annotated directly (2):
- CNTNAP1 (contactin associated protein 1): involved in, IEA
- CD9 (CD9 molecule): involved in, ISS
